Organism: Caenorhabditis elegans
Source: WormEnrichr library RNAi Phenotypes WormBase 2018
Set type: genes associated with a phenotype

Genes (212):
ccf-1 lpd-2 let-754 tba-2 rpl-15 cct-4 tomm-40 atp-4 ndub-10 gld-1 wee-1.3 rps-2 pas-4 E03H4.8 his-68 plrg-1 rpl-6 rpl-9 ifet-1 pab-1 snr-7 fars-1 kdp-1 let-502 grl-10
rpl-36 gld-2 rpt-5 ifg-1 eif-3.C eif-2Bdelta eif-1 ints-4 ekl-7 cpsf-1 spk-1 rpl-10L pbs-5 rpl-8 eef-1G mrps-10 lsm-5 rps-29 rps-12 rrsr-1 rpt-3 gars-1 mrpl-47 ubq-1 lin-45
rpl-23 pbs-7 rpl-39 byn-1 ran-2 pigb-1 rps-11 iff-1 F01G10.9 mog-5 his-57 teg-4 Y73B3A.18 cdk-1 eif-3.I hsp-1 rpn-3 trcs-2 cars-1 ned-8 pbs-2 his-65 syx-18 his-18 nud-1
rpl-10a tbg-1 rps-17 atln-1 nars-1 rpl-4 prp-8 his-7 mup-4 ndab-2 ran-1 imb-3 rpl-11.1 rps-3A T07A9.14 aco-2 C37C3.2 atp-3 rps-16 rike-1 npp-7 rps-21 snr-5 rpl-26 noca-1
rpl-24 vps-4 abcf-1 tba-1 uaf-2 eif-2beta stt-3 sftb-1 eftu-2 syx-5 erfa-1 atad-3 pcf-11 cdc-25.1 rps-26 rpl-35 rpl-21 npp-10 rpl-23A.2 kin-19 uba-1 rps-13 ctps-1 rpb-2 syf-3
rps-18 his-61 erfa-3 bcas-2 rpl-7 rps-23 pbs-1 efr-3 rpl-31 rpl-18A rpn-6.1 dlc-1 mrg-1 cyc-2.1 rpn-1 ppk-1 snr-6 snr-2 T01C3.11 rpt-4 pas-6 his-31 rpl-22 Y48G8AL.7 rpl-36A
pbs-4 csn-6 rnr-2 rpn-7 dars-1 eef-1A.1 rpn-2 Y57E12AL.6 rps-6 pas-3 prp-4 pbs-3 his-47 rps-24 rps-20 pbs-6 rps-27A rpt-1 F59C6.12 spg-7 lars-1 rpl-19 dhc-1 cgh-1 snr-4
prp-19 ubq-2 eef-1A.2 rplp-0 eif-2gamma rpl-5 kin-18 hsp-4 szy-4 gck-1 rpl-7A paa-1 atp-1 rps-9 skp-1 ccm-3 rps-19 rpl-14 cap-1 bud-31 his-33 rpl-11.2 rpl-3 his-21 Y54F10AR.1
let-70 rpl-12 C02F5.12 lin-41 pas-5 rpl-30 rps-28 rpl-17 tba-4 timm-23 his-51 his-19

Gene list: gonad vesiculated WBPhenotype:0001979
